Organism: Homo sapiens
Source: Gene Ontology annotations
Aspect: biological process
Evidence codes: IDA direct assay; IMP mutant phenotype

Genes annotated directly (4):
- AMTN (amelotin): involved in, IDA PMID:25407797
- CEBPB (CCAAT enhancer binding protein beta): acts upstream of or within, IDA PMID:27812542; IMP PMID:27812542
- FBXO5 (F-box protein 5): involved in, IMP PMID:29850565
- ODAPH (odontogenesis associated phosphoprotein): involved in, IMP PMID:22901946

Further genes annotated to more specific terms (46):
- ACTN3 (actinin alpha 3)
- ACVR1 (activin A receptor type 1)
- ACVR2A (activin A receptor type 2A)
- ACVR2B (activin A receptor type 2B)
- ADGRV1 (adhesion G protein-coupled receptor V1)
- ALOX5 (arachidonate 5-lipoxygenase)
- AMELX (amelogenin X-linked)
- ANO6 (anoctamin 6)
- ATP2B1 (ATPase plasma membrane Ca2+ transporting 1)
- ATRAID (all-trans retinoic acid induced differentiation factor)
- BMP2 (bone morphogenetic protein 2)
- BMP4 (bone morphogenetic protein 4)
- BMP6 (bone morphogenetic protein 6)
- BMP7 (bone morphogenetic protein 7)
- BMPR1A (bone morphogenetic protein receptor type 1A)
- BMPR1B (bone morphogenetic protein receptor type 1B)
- BMPR2 (bone morphogenetic protein receptor type 2)
- CCN1 (cellular communication network factor 1)
- CFTR (CF transmembrane conductance regulator)
- ENAM (enamelin)
- FBN2 (fibrillin 2)
- FZD9 (frizzled class receptor 9)
- GPM6B (glycoprotein M6B)
- ISG15 (ISG15 ubiquitin like modifier)
- KL (klotho)
- LTF (lactotransferrin)
- MEF2C (myocyte enhancer factor 2C)
- NELL1 (neural EGFL like 1)
- OSR1 (odd-skipped related transcription factor 1)
- OSR2 (odd-skipped related transciption factor 2)
- P2RX7 (purinergic receptor P2X 7)
- PKDCC (protein kinase domain containing, cytoplasmic)
- PTH (parathyroid hormone)
- PTN (pleiotrophin)
- RXRA (retinoid X receptor alpha)
- RXRB (retinoid X receptor beta)
- SLC20A2 (solute carrier family 20 member 2)
- SLC4A2 (solute carrier family 4 member 2)
- SLC8A1 (solute carrier family 8 member A1)
- SMAD3 (SMAD family member 3)
- TENT5A (terminal nucleotidyltransferase 5A)
- TFAP2A (transcription factor AP-2 alpha)
- TMEM119 (transmembrane protein 119)
- VDR (vitamin D receptor)
- WNT4 (Wnt family member 4)
- WNT6 (Wnt family member 6)

GO term: positive regulation of biomineral tissue development
Any process that activates or increases the frequency, rate or extent of biomineral tissue development, the formation of hard tissues that consist mainly of inorganic compounds.
Identifier: GO:0070169
Parent terms: is a positive regulation of developmental process; is a regulation of biomineral tissue development
Regulates: positively regulates biomineral tissue development
Child terms with annotated genes: positive regulation of bone mineralization (41); positive regulation of tooth mineralization (8)
